lymph
Homo sapiens, TISSUES (Jensen lab), knowledge channel; confidence from 1 to 5

A clear, watery, sometimes faintly yellowish fluid derived from body tissues that contains white blood cells and circulates throughout the lymphatic system, returning to the venous bloodstream through the thoracic duct. Lymph acts to remove bacteria and certain proteins from the tissues, transport fat from the small intestine, and supply mature lymphocytes to the blood.

Identifier: BTO:0000855
Parent terms: part of hematopoietic system
Aspect: BrendaTissueOBO

Genes annotated directly: confidence 4, UniProtKB-RC (551):
61E3.4.4-001 ABHD14A ABHD18 ABHD8 ACAA1 ACAP1 ACAP3 ACLY ACTR1B ADAR ADNP ADORA2A AFF3 AIMP2 AK3 AKT2 ALDH16A1 ALDH2 ALOX5AP ANKRD17 ANKRD26 ANP32A ANXA11 AP1B1 AP1S3
AP5S1 API5 APOL6 APTX ARHGAP15 ARHGAP9 ARHGDIB ARHGEF18 ARL11 ASPM ATF1 ATG3 ATG9A ATRIP ATXN2L ATXN7L3 AURKB B4GALT3 BAZ2A BCAS3 BCAS4 BCL11A BCOR BEST3 BIK
BIRC3 BLK BLMH BLOC1S5 BOP1 BRK1 BRSK1 BRWD3 BTN2A1 BTN3A3 BUD31 C19orf12 C1orf35 CALHM3 CALM1 CALM2 CALM3 CANX CASP3 CASP9 CCAR1 CCAR2 CCDC15 CCDC47 CCPG1
CD52 CD53 CD79B CD84 CDC123 CDC20 CDC25A CDC37 CDV3 CENPM CENPP CEP68 CEP95 CEPT1 CFLAR CHD6 CHMP7 CIRSR CIZ1 CLEC16A CLPP CMPK2 CNOT2 CNTRL COPE
COQ8B CORO6 CPNE5 CR2 CREG1 CRLF1 CS CTDP1 CTDSP1 CWC22 CXXC5 CYB561A3 CYB5B CYBB DCAF12 DCPH1 DDRGK1 DERL1 DGKD DGKG DHX30 DIS3 DNA2 DNAJB2 DNAJB4
DOHH DOK3 DR1 DTL DTX1 DTX2 DTX3L DUSP5 DUSP7 DYNLRB1 EEF2K EIF2A EIF2S3 EIF3C EIF4A2 EIF4A3 EIF4EBP3 ELF1 ELK4 ENTREP3 EP400 ESCO1 ETF1 EWSR1 EXOC8
EXOSC10 FAM107B FAM32A FBXL12 FBXW11 FBXW9 FCRL3 FCRLA FDXACB1 FERMT3 FGD2 FKBP4 FLI1 FMNL1 FNIP2 FOXO1 FTSJ1 FUS FXR2 GALNT2 GALNT6 GAMT GANAB GAPDH GBA2
GCDH GEMIN5 GIGYF2 GLYR1 GMFG GMPPA GNB5 GPR18 GRB2 GSDMD GTF2I GTF3C3 GTPBP3 GYS1 H2AC11 H2AC13 H2AC15 H2AC16 H2AC17 HADHA HCK HCLS1 HDHD5 HEATR1 HELZ
HIRA HNRNPA1 HNRNPM HNRNPU HPS3 HSP90AB1 IDH3A IER2 IFT140 IGSF8 IKZF1 IKZF3 IL21R IL6R INIP INPP5B INPP5D INTS1 INTS11 INTS13 INVS ITGAL KAT7 KCNMB4 KCNN3
KCTD3 KCTD5 KCTD7 KHDC4 KIF20B KIF23 KIF4A KLC2 KNOP1 LAMP2 LAX1 LCK LCP1 LDLR LRIG1 LSP1 LTA LYL1 MAP1S MAP2 MAP7D2 MAPK3 MAPRE2 MAT1A MBD2
MCM10 MCM2 MCM3 MCM5 METAP2 METTL21A MFNG MIB2 MICAL1 MICAL3 MID1IP1 MINK1 MLST8 MMS19 MRPL11 MRPL20 MRPL32 MRPL47 MRPL58 MRS2 MS4A1 MTA3 MTFP1 MTHFD1 MTO1
MYRIP MZB1 NAA15 NAA40 NAA50 NADK NADSYN1 NBR1 NCF4 NDC80 NDUFA6 NDUFA8 NECAP1 NFE2L3 NFKB2 NGLY1 NHERF1 NIN NIPAL3 NLRP11 NME6 NOD1 NOL12 NOL9 NPAT
NPIPB3 NRBF2 NREP NT5C2 NUDT1 NUDT15 NUDT4 NUS1 NUSAP1 ODC1 OLFML2A OSBPL9 OTUD6B OXR1 P2RY8 PAG1 PANK3 PASK PCLAF PDCD6IP PDIA3 PEX1 PGAM1 PHC1 PHF20
PHF5A PHIP PHRF1 PIM3 PITPNB PLCG2 PLEK PMPCA PNPO POLD1 POLG POLK POLR3D POM121 POP4 POU2AF1 POU2F1 POU2F2 PPA1 PPIL1 PPP1R8 PPP6R1 PPP6R2 PRKAR1A PRMT2IP
PRPS1 PSAT1 PSD4 PSMA6 PSMB10 PSMD1 PSMD6 PTAFR PTDSS1 PTK2B PTPN1 PTPN22 PTPN7 PVRIG PYCARD PYCR1 QTRT2 RAB21 RABGEF1 RACK1 RAD50 RAN RANBP9 RBM19 RBM26
RBM4B RCC1L RCOR1 RCSD1 REPS1 RFTN1 RGS13 RHBDD1 RIC8A RMI2 RNASEL RNF187 RNF41 RNH1 RPL13A RPL21 RPL27A RPLP0 RPS10 RPS26 RPS3 RPUSD2 RRM1 RRP7A RSF1
RSPRY1 RTN3 SAMD1 SAMM50 SAMSN1 SAPCD2 SCFD1 SEC24D SENP3 SERPINA9 SF3A1 SF3A2 SGO2 SH3GLB2 SHMT1 SHMT2 SINHCAF SIRT7 SLC12A8 SLC1A4 SLC25A12 SLC2A5 SLC35F2 SLC35F5 SLC39A3
SLC39A6 SLC7A5 SMARCA5 SMARCAL1 SMIM12 SND1 SNRPA SNX15 SNX17 SORBS2 SORD SP110 SP2 SPHK2 SPICE1 SPNS3 SPTLC2 SREBF2 SRF SRSF4 SS18L1 ST6GAL1 STAMBP STARD7 STAT5B
STK16 SURF6 SYCE2 SYK SYNGR2 SYNRG SYT11 TAF9 TAGLN2 TARDBP TATDN2 TBL1X TCF25 TCL1A TEX19 TGFBRAP1 THAP7 TK1 TKT TLR10 TLR9 TMEM123 TMEM131L TMEM134 TMEM231
TMEM243 TMEM267 TMEM69 TNFSF10 TOX TP63 TPP1 TRAF3IP2 TRAPPC10 TRIM25 TRIM56 TRIM65 TRIO TRMT2B TROAP TSC2 TSPO TSR1 TTYH2 TUBA1C TUBB4B TXNDC8 U2AF2 UBA1 UBAC1
UBE2G1 UBOX5 UGP2 ULK4 UNC119 UQCRFS1 UROD USP2 USP8 UTP14C VAPB VKORC1L1 VOPP1 VWCE WARS1 WAS WASF2 WDFY4 WDR81 WDTC1 XKR6 XPOT XRCC3 YBX3 YIPF4
YKT6 YRDC YTHDF1 YWHAH YY1 ZBTB22 ZBTB32 ZBTB49 ZER1 ZFC3H1 ZFP64 ZMYM3 ZNF160 ZNF318 ZNF43 ZNF593 ZNF672 ZNF765 ZNF789 ZNF799 ZNF808 ZNF827 ZRANB3 ZSCAN25 ZWINT
ZZZ3
